# neuropeptide Y receptor activity

Organism: Homo sapiens
Source: Gene Ontology annotations
Aspect: molecular function
Evidence codes: IDA direct assay; IEA electronic annotation; IKR key residues; TAS traceable author statement

Combining with neuropeptide Y to initiate a change in cell activity.

Genes annotated directly (3):
- NPY1R (neuropeptide Y receptor Y1): enables, TAS PMID:1317848; IEA
- NPY2R (neuropeptide Y receptor Y2): enables, IDA PMID:35507650; IDA PMID:7592910; IEA
- NPY5R (neuropeptide Y receptor Y5): enables, TAS PMID:8824284; IEA

Genes annotated directly: enables, IEA (7):
GPR83 NPY4R NPY4R2 PRLHR PROKR1 PROKR2 QRFPR

Shown not to apply (1):
- NPY6RP (neuropeptide Y receptor Y6, pseudogene): enables, IKR PMID:8910290; IKR PMID:9013614

Identifier: GO:0004983
Parent terms: is a neuropeptide receptor activity
Child terms with annotated genes: peptide YY receptor activity (5); pancreatic polypeptide receptor activity (4)
